GO term: fruit septum development
Species: Arabidopsis thaliana
Database: Gene Ontology annotations
Description: The process whose specific outcome is the progression of the fruit septum over time, from its formation to the mature structure. The fruit septum is a thin partition or membrane that divides a cavity or a mass of tissue in the fruit.
Identifier: GO:0080127
Parent terms: is a developmental process involved in reproduction; is a post-embryonic development; is a plant septum development; part of fruit development
Aspect: biological process
Evidence codes: IGI genetic interaction

Genes annotated directly (1):
- HAT1 (Homeobox-leucine zipper protein 4 (HB-4) / HD-ZIP protein): acts upstream of or within, IGI with CRC PMID:22409594
